Set: GOBP_CELL_FATE_SPECIFICATION_INVOLVED_IN_PATTERN_SPECIFICATION
Species: Mus musculus
Database: MSigDB 2026.2.Mm, GO biological process
Description: cell fate specification involved in pattern specification
Exact source: GO:0060573

Members (5):
Dbx1, Dmrt3, Lhx3, Shh, Sox1
